# MP_ABNORMAL_ENDOCRINE_PANCREAS_PHYSIOLOGY

Organism: Mus musculus
Source: MSigDB 2026.2.Mm, Mammalian Phenotype Ontology

any functional anomaly of the smaller portion of the pancreas that secretes a number of hormones into the blood stream that are produced by the cells in the islets of Langerhans

Members (180):
Trh, Sec61a1, Wfs1, Gck, Col5a3, Tpcn2, Paupar, Rapgef4, Atxn2, Rps6, Lepr, Samd4, Slc30a8, Unc13a, Slc9b2, C1qtnf9, Chgb, Gpr142, Ucn3, Mafa, Bad, Dbh, Gast, Aqp7, Phpt1,
Ilrun, Stxbp3, Akap5, Clock, Mir375, Tlr2, Mnx1, Hadh, Ddit4l, Rai1, Kcnj11, Ffar1, Adra1b, Vamp4, Sstr5, Cartpt, Prkag2, C1qtnf5, Nampt, Sertad1, Nnat, Wdr13, Hipk3, Tgfbi, Aldh1b1,
Snap25, Dpp4, Kcnk16, Fkbp1b, Hmga1, Il6, Isl1, Pttg1, Gpr68, Pdzd2, Sidt2, Rph3al, Alx3, Sytl1, Ccdc80, Myd88, Gpr27, Mpc2, Prkaa2, Prkcd, Kl, Hint2, Slc39a8, Bmal1, Spop,
Myrip, Stat4, Ppm1d, Uox, Mpg, Nkx2-2, Pgr, Cacna1e, Adipoq, Mir184, Rpl13a, Nkx6-1, Hnf1b, Foxa1, Chrm3, Lrp5, Eif2ak3, Rbm4, Kcnb1, Pfkm, Anxa7, Sgpp2, Cacna1c, Cyb5r4, Gjd2,
Pdx1, Eif2s1, Myt1, Dach1, Atf4, Rnf213, Ripply3, Lpin1, Pik3cb, Mapk13, Gnao1, Esr2, Hhip, Cdkal1, Lep, Nnt, Ceacam2, Rab37, Pbx1, Afmid, Pcsk2, Dhtkd1, Gcgr, Kcnh6, Gem,
Sox4, Cisd2, P2ry14, Or12d17, Kmt2b, Rps6kb1, Rims2, Trib3, Mapk8, Rapgef3, Cacna1d, Upk1a, Itpr1, Insr, Sgms1, Slc8a1, Sytl4, Irs2, Ace, Slc2a4, Ins2, Arfgef3, Ifng, Ero1b, E2f1,
Sirt1, Sphkap, Irs1, Abcc8, Zmym2, Thra, Gpd2, Gper1, Glis3, Prlr, Gal, Hprt1, Ank2, Hnf1a, Oprm1, Abhd6, Pde3b, Cadps2, Pik3r1, Insm1, Tlr3, Cadm1, Rarres2, Mapk14, Tcirg1,
Ffar4, Fem1b, Ghrl, Pask, Fam3b

Exact source: MP:0010147
